Organism: Mus musculus
Source: Enrichr library MGI Mammalian Phenotype 2017
Set type: genes associated with a phenotype

Genes (55):
Acvrl1, Ccm2, Ccn1, Commd9, Dll4, Ednra, Elp1, Eng, Etv2, Flt1, Flt4, Fn1, Foxo1, Hdac7, Hif1a, Isl1, Itga5, Kctd10, Kdr, Krit1, Lemd3, Tbx1, Lmo2, Map3k7, Mapk7,
Med24, Mef2c, Mib1, Mycn, Myocd, Nkx2-5, Myc, Notch1, Nrp1, Pik3ca, Poglut1, Prdm1, Ptk2, Ptprj, Pxn, Rasa1, Rasip1, Rdh10, Smad2, Smad5, Stk11, T, Tdg, Tmem100, Ttn,
Vegfa, Wasf2, Wnk1, Zfp36l1, Zmiz1

Gene set: MP:0004787 abnormal dorsal aorta morphology
